Organism: Homo sapiens
Source: miEAA, NPInter mature

microRNAs (1):
hsa-miR-125a-3p

microRNA set: PDCL3
